Organism: Homo sapiens
Source: KEA3, Cheng.KSIN library
Content: kinase-substrate interactions compiled by Cheng and colleagues

Substrates (6):
CBL, COPS6, ETS1, FGR, JUN, RET

Kinase: MAPK15 (mitogen-activated protein kinase 15)
